# positive regulation of cell division

Organism: Sus scrofa
Source: Gene Ontology annotations
Aspect: biological process
Evidence codes: IEA electronic annotation; ISS sequence or structural similarity

Any process that activates or increases the frequency, rate or extent of cell division.

Genes annotated directly (1):
- FGF1 (fibroblast growth factor 1): involved in, IEA; ISS

Genes annotated directly: involved in, IEA (7):
HTR2B MDK NKX3-1 SHH SIRT2 TAL1 TGFB2

Further genes annotated to more specific terms (30):
- ARF6 (ADP ribosylation factor 6)
- AURKB (aurora kinase B)
- CDC14B (cell division cycle 14B)
- CDC42 (cell division cycle 42)
- CDC6 (cell division cycle 6)
- CENPV (centromere protein V)
- CIT (citron rho-interacting serine/threonine kinase)
- CSPP1 (centrosome and spindle pole associated protein 1)
- CUL3 (cullin 3)
- CXCR5 (C-X-C motif chemokine receptor 5)
- DRD3 (dopamine receptor D3)
- EXOC7 (exocyst complex component 7)
- GIPC1 (GIPC PDZ domain containing family member 1)
- KIF14 (kinesin family member 14)
- KIF20B (kinesin family member 20B)
- LBH (LBH regulator of Wnt signaling pathway)
- MAP10 (microtubule associated protein 10)
- NUP62 (nucleoporin 62)
- PKN2 (protein kinase N2)
- PKP4 (plakophilin 4)
- PRKCE (protein kinase C epsilon)
- RAB11A (RAB11A, member RAS oncogene family)
- RAB11FIP3 (RAB11 family interacting protein 3)
- RACGAP1 (Rac GTPase activating protein 1)
- RHOA (ras homolog family member A)
- RXFP3 (relaxin family peptide receptor 3)
- SPAST (spastin)
- SSTR5 (somatostatin receptor 5)
- TAS1R2 (taste 1 receptor member 2)
- WNK1 (WNK lysine deficient protein kinase 1)

Identifier: GO:0051781
Synonyms: up regulation of cell division; up-regulation of cell division; upregulation of cell division
Parent terms: is a positive regulation of cellular process; is a regulation of cell division
Regulates: positively regulates cell division
Child terms with annotated genes: positive regulation of cytokinesis (29); positive regulation of somatic stem cell division (1)
